KIAA1267
Homo sapiens, Enrichr library BioPlex 2017

Set type: proteins that physically interact with the named protein or belong to its complex
Resource: http://bioplex.hms.harvard.edu/

Genes (10):
ECI2, MCRS1, KANSL2, DUS2, TRAF1, TPM2, PHF20L1, WDR5, PHF20, FOXK2
